# cyanocobalamin reductase (cyanide-eliminating) (NADP+) activity

Organism: Xenopus laevis
Source: Gene Ontology annotations
Aspect: molecular function
Evidence codes: IEA electronic annotation

Catalysis of the reaction: cob(I)alamin + hydrogen cyanide + NADP+ = cyanocob(III)alamin + H+ + NADPH.

Genes annotated directly (1):
- mmachc.L (metabolism of cobalamin associated C L homeolog): enables, IEA

Identifier: GO:0033787
Parent terms: is a oxidoreductase activity, acting on metal ions, NAD or NADP as acceptor
